Gene list: GOBP_REGULATION_OF_MAST_CELL_PROLIFERATION
Species: Mus musculus
Database: MSigDB 2026.2.Mm, GO biological process
Description: regulation of mast cell proliferation
Exact source: GO:0070666

Members (5):
Enpp3 Il3 Kitl Lyn Stat5a
